Organism: Homo sapiens
Source: Harmonizome dataset GeneRIF Biological Term Annotations
Set type: biological term
Association: gene-biological term associations from literature-supported statements describing functions of genes
Measurement: association by literature curation

Genes (15):
GADD45A, NPW, SLC45A2, POMC, NFE2L2, RBP3, FGF7, GRK1, SLC4A5, MITF, KIT, RHO, ASIP, GSTP1, GRK7

Gene set: dark
